Muggenthaler-Chowdhury-Chioza syndrome
Rattus norvegicus, Rat Genome Database disease ontology annotations

A syndrome characterized by craniofacial dysmorphism, most consistently hypertelorism and a broad flat nose, myopia, and variable additional features including congenital cardiac anomalies, orofacial clefting, and hearing loss that has material basis in homozygous or compound heterozygous mutation in the HYAL2 gene on chromosome 3p21.

Identifier: DOID:0070805
Synonyms: FRONTONASAL DYSPLASIA AND MYOPIA WITH OR WITHOUT CARDIAC MALFORMATION AND CLEFT LIP/PALATE; HYAL2-RELATED DISORDER; MCCS
Parent terms: is a autosomal recessive disease; is a syndrome
Evidence codes: ISO sequence orthology

Genes annotated directly (1):
- Hyal2 (hyaluronidase 2): ISO from OMIM; ISO from ClinVar PMID:25741868
